negative stranded viral RNA replication
Rattus norvegicus, Gene Ontology annotations

A viral genome replication process where the template genome is negative stranded, single stranded RNA ((-)ssRNA).

Identifier: GO:0039689
Synonyms: (-)ss viral RNA replication
Parent terms: is a viral RNA genome replication
Aspect: biological process
Evidence codes: ISO sequence orthology

Genes annotated directly: acts upstream of or within, ISO (4):
- Atg16l1 (autophagy related 16-like 1)
- Atg16l2 (autophagy related 16-like 2)
- Atg5 (autophagy related 5)
- Atg7 (autophagy related 7)
